# ACVR1B human kinase ARCHS4 coexpression

Organism: Homo sapiens
Source: Enrichr library ARCHS4 Kinases Coexp
Set type: genes whose expression correlates most with the named gene across public RNA-seq samples
Resource: http://amp.pharm.mssm.edu/archs4

Genes (299):
SCAP, TUBB8B, LRP3, NEURL4, GDI1, MTMR3, SELENON, TM9SF3, CLIP2, NSG2, MAPK8IP1, CHMP4B, TBC1D16, DPYSL3, WIZ, UPF1, TAOK2, AGAP3, SUN1, JUP, TUBBP5, YWHAG, TMEM63C, AGPAT3, NEO1,
PEX5, ZER1, ST14, CTIF, RAB11FIP4, PCDH1, NDFIP1, SLC9A1, SYNGAP1, SCAF1, THRA, SEZ6L2, APLP2, MINK1, RAB5B, NISCH, LAD1, ABTB2, NR3C2, SOCS7, B4GALT5, CAPN5, SLC25A23, MAPRE3, RERE,
KLC2, LMTK3, FAM168A, BAIAP2, ZMIZ1, APP, CNOT12, DCTN1, KIF1A, CD81, SRC, ATP1A1, RAD23B, ADCY1, C11orf40, DYNLL2, PDZD4, FAM131B, GTF3C1, MTCL2, CAMSAP3, TMEM94, PIP5K1C, MYH14, CGN,
NHSL3, OOEP, TNPO2, ATP2A2, TRAK1, GPR107, DDR1, MKRN6P, BRSK2, PRR15, PPP2R2C, MGAT4B, UBAP1, VANGL2, TUBB7P, NPTXR, NGEF, TOM1L2, RNPEP, GAB2, AP2B1, VSTM2L, MGAT5, ATP1A3, KNDC1,
RAB11FIP3, CLSTN3, ARHGEF11, IQSEC1, MMP15, STRN4, BCL2L2, TENT5B, RALGAPB, MEGF8, OCRL, RALGDS, CDS1, TET3, CADM4, KHDC3L, ARHGAP32, ATN1, ACCSL, GOLM1, ACTL8, WDTC1, EZHIP, ITPK1, RNF187,
PLEKHM2, SEPTIN3, SEC16A, RAI1, TMEM132A, EPB41L4B, NLRP4, PLXNB2, DNAJB2, SYT7, DIRAS1, LAMP1, KDM5C, PPP1R13B, MADD, KALRN, RAB6B, CTNND1, PTPRA, FAM13A, RIMS4, UNC119B, SCARB2, ABHD2, C1orf115,
TP53INP2, ATP9A, CCDC85C, AP2A2, PFKFB3, PAFAH1B1, BOD1, GTF2IP4, MARCKSL1, NLRP13, TMEM63B, KCNQ2, ULK1, CELSR2, ATXN7L3, MAPT, BTBD2, PPP2CB, PRRC2B, ABR, GSK3A, FGFR3, NDST1, CDC42BPB, DLST,
CDC42EP4, KDM3B, WEE2, HID1, GIT1, MYO1D, NLRP9, ZHX3, PITPNA, CANT1, ARHGAP35, ARF3, NALF2, GNA11, SH3GLB2, BRSK1, SPTBN2, DNMT1, ADGRA3, PLXNB1, SEPTIN5, CEP170B, CASKIN1, DAB2IP, GNB1,
PI4KA, KIF3C, CAPNS1, RABL6, B4GALNT4, ZFAND3, EBLN1, NYAP1, CLPTM1, DAGLA, IGSF3, PROSER1, GPRIN1, ARHGAP39, ZC3H7B, ATP13A2, GRINA, RP5-1187M17.10, KIF1B, FAM168B, CELF3, NRXN2, GBF1, PABPN1L, KPNA7,
CACNG7, PTPRF, VPS37C, BTG4, TUBB8P8, HS6ST1, TEF, FAM219A, CSNK1D, LSM14B, TDP2, AMBRA1, SLC44A4, DVL3, SNPH, ENC1, DUSP8, SCAMP5, SPTAN1, CADM3, GLYR1, TENT4A, ADGRL1, GPR39, AFDN,
SLC22A23, ADGRB2, WASL, PSORS1C2, PPP3R1, ZCCHC14, RTN4, ARHGEF10L, PRRC2A, SREBF2, JPH4, NCS1, H1-8, ZNF664, ZNF840P, EPB41L3, SCRN1, SMIM10L2A, MTSS2, CLSTN1, PPP1R26, CALM3, SKI, NFE2L1, SLC8A2,
LMTK2, PIP4K2B, MGAT5B, DNAJC5, ESRP1, ATRN, RAPGEFL1, MAST2, TJP3, SLC23A2, ADD1, PRKCZ, DLG4, AC007325.2, KDM1B, KCTD2, HIP1R, FBXL19, AGAP1, HNRNPUL2, TM9SF4, MLEC, NCKAP1, CDH1
